Organism: Caenorhabditis elegans
Source: Alliance of Genome Resources disease annotations
Evidence codes: IEA electronic annotation

Associated genes (7):
- cyp-14A1 (CYtochrome P450 family): implicated via orthology, IEA based on CYP2U1 (Hsa)
- cyp-14A2 (CYtochrome P450 family): implicated via orthology, IEA based on CYP2U1 (Hsa)
- cyp-14A3 (CYtochrome P450 family): implicated via orthology, IEA based on CYP2U1 (Hsa)
- cyp-14A4 (CYtochrome P450 family): implicated via orthology, IEA based on CYP2U1 (Hsa)
- cyp-14A5 (CYtochrome P450 family): implicated via orthology, IEA based on CYP2U1 (Hsa)
- cyp-23A1 (CYtochrome P450 family): implicated via orthology, IEA based on CYP2U1 (Hsa)
- cyp-33C9 (CYtochrome P450 family): implicated via orthology, IEA based on CYP2U1 (Hsa)

Disease: hereditary spastic paraplegia 56
A hereditary spastic paraplegia that has material basis in mutation in the CYP2U1 gene on chromosome 4q25.
Identifier: DOID:0110808
Synonyms: autosomal recessive spastic paraplegia 56; autosomal recessive spastic paraplegia-56 with or without pseudoxanthoma elasticum; autosomal recessive spastic paraplegia type 56; CYP2U1-RELATED CONDITION; SPG56
Parent terms: is a autosomal recessive disease; is a hereditary spastic paraplegia
